GO term: metanephric distal tubule morphogenesis
Species: Sus scrofa
Database: Gene Ontology annotations
Description: The process in which the anatomical structures of a metanephric distal tubule are generated and organized. The metanephric distal tubule is a metanephric nephron tubule that begins at the macula densa and extends to the metanephric connecting tubule.
Identifier: GO:0072287
Parent terms: is a distal tubule morphogenesis; is a metanephric nephron tubule morphogenesis; part of metanephric distal tubule development
Aspect: biological process
Evidence codes: IEA electronic annotation

Genes annotated directly (1):
- PKD1 (polycystin 1, transient receptor potential channel interacting): involved in, IEA
